GO term: response to stress
Species: Aspergillus nidulans FGSC A4
Database: Gene Ontology annotations
Description: Any process that results in a change in state or activity of a cell or an organism (in terms of movement, secretion, enzyme production, gene expression, etc.) as a result of a disturbance in organismal or cellular homeostasis, usually, but not necessarily, exogenous (e.g. temperature, humidity, ionizing radiation).
Identifier: GO:0006950
Parent terms: is a response to stimulus
Child terms with annotated genes: response to hypoxia (1); defense response (5); response to osmotic stress (43); response to oxidative stress (72); response to sterol depletion (5); response to heat (28); response to wounding (1); negative regulation of translational initiation in response to stress (3); positive regulation of translational initiation in response to stress (1); cellular response to stress (436); response to topologically incorrect protein (21); response to starvation (54); response to nitrosative stress (2); stress response to metal ion (1)
Aspect: biological process
Further genes annotated only to more specific terms: 455
Evidence codes: IEA electronic annotation

Genes annotated directly: involved in, IEA (4):
ANIA_03731, pkaR, ubaA, hsp60
